# Natural killer (NK) cells, NA

Organism: Homo sapiens
Source: singleCellBase
Tissue: NA

Markers, PMID 30550791 (5):
- CD247 (CD247 molecule)
- CD3E (CD3 epsilon subunit of T-cell receptor complex)
- NCAM1 (neural cell adhesion molecule 1)
- NKG7 (natural killer cell granule protein 7)
- TRDC (T cell receptor delta constant)

Markers, PMID 31348891 (41):
AC017104.6, BCO2, CATSPER1, CCL4, CCL5, CD160, CD7, CLIC3, CTSW, DHCR7-DT, EOMES, FCER1G, FCGR3A, FCRL6, FGR, GNLY, GZMA, GZMB, GZMK, IL2RB, KLRC1, KLRD1, KLRF1, KRT81, KRT86,
LINC00996, MATK, NKG7, PRF1, RP11-222K16.2, RP11-542M13.3, SAMD3, SH2D1B, SRGN, TMIGD2, TMSB4X, TRDC, TXK, TYROBP, XCL1, XCL2

Papers: Organoid Modeling of the Tumor Immune Microenvironment | Intra-and Inter-cellular Rewiring of Human Colon during Uicerative Colitis
